# Recurrent Urinary Tract Infection

Organism: Homo sapiens
Source: Harmonizome dataset DisGeNET Gene-Disease Associations
Set type: disease
Association: gene-disease associations curated from genetic association studies
Measurement: genetic association by data aggregation from genome-wide association and other genetic association studies

Genes (225):
ABO, ACE, ADM, ADNP, AGTR1, AGXT, ALG1, AMBP, APRT, ARL3, ATG16L1, ATP5F1D, ATP7A, ATRX, BAG1, BAZ1B, BCR, BNC2, BRCA1, BRCA2, BRIP1, BTK, CABIN1, CAMP, CCL18,
CCL2, CCL5, CCR2, CD14, CD248, CD36, CD46, CFI, CHRM3, CIITA, CISD2, CLDN16, CLDN19, CLEC7A, CLIP2, CRKL, CRP, CSF1R, CTBS, CUL9, CXCL12, CXCL8, CXCR1, CXCR2, CYLD,
DEFB4A, DEFB4B, DHFR, DNAAF3, DNAH5, DNAI1, DPP4, EBF3, EFEMP2, EGF, ELN, EMP1, ERCC4, EXT1, F5, FANCA, FANCB, FANCC, FANCD2, FANCE, FANCF, FANCG, FANCI, FANCL, FANCM,
FBLN5, FLVCR1, FOXC2, FOXG1, GLI2, GRHPR, GTF2I, GTF2IRD1, HAMP, HAVCR1, HIF1A, HLA-A, HLA-DRB1, HM13, HMX1, HOXA13, HPSE2, HSPA14, HSPA1B, HSPA9, HSPD1, ICAM1, IGF2BP1, IL10, IL17A,
IL17F, IL17RA, IL17RC, IL1B, IL22, IL24, IL2RB, IL6, IMMP1L, INSRR, ISL1, KCNMA1, KCTD1, KLK3, LARS1, LARS2, LBR, LCN2, LIMK1, LOC101929726, LRIG2, LTA, LY96, LYPD4, MAD2L2,
MAPK1, MBL2, MC2R, MEFV, MLXIPL, MMP1, MMP12, MMP7, MNX1, MPL, MPO, MRAP, MSN, MT-CO1, MT-CO2, MUC7, NBN, NHS, NLRC4, NNT, NPEPPS, NR3C2, NT5C2, OXA1L, PALB2,
PCBD1, PCYT1B, PHIP, PKD2, PLAG1, PNP, POLR3A, POMC, POU3F1, PRF1, PROS1, PRPF40A, PSAT1, PTGS1, PTGS2, PTH, PTX3, RAD51, RAD51C, RARB, RBM45, REN, RFC2, RFWD3, RFX5,
RFXANK, RFXAP, RNASE1, RNASE7, RRH, RTN3, SAFB, SAMD9, SCT, SELPLG, SFTPA1, SFTPA2, SFTPD, SFXN1, SLC3A1, SLC46A1, SLC5A2, SLC7A9, SLC9A6, SLX4, SOD1, SPI1, STAR, SUMF2, TAFAZZIN,
TBL2, TGFB1, THOC6, TLR2, TLR4, TLR5, TNF, TNMD, TNXB, TOP2A, TP63, TRAF3IP2, TRAIP, TREM1, TRPS1, TXNRD2, UBE2T, UMOD, UPK1B, USP7, VDR, VEGFA, VIM, WFS1, XRCC2

Link: https://www.disgenet.org/browser/0/1/0/C0262655
